# AAGGGCA

Organism: Mus musculus
Source: miEAA, miRBase Seed family mature

microRNAs (1):
mmu-miR-7652-5p
